Relations of Homo sapiens CPQ in curated interaction databases, through Pathway Commons

CPQ interacts with C1orf198 (BioGRID) [PMID 33961781]; CANT1 (BioGRID) [PMID 33961781]; COX7A2L (BioGRID) [PMID 33961781]; DAAM1 (BioGRID) [PMID 33961781]; DNLZ (BioGRID) [PMID 33961781]; GDAP1 (BioGRID) [PMID 33961781]; HNF1A (BIND) [PMID 14988562]; HS6ST1 (BioGRID) [PMID 33961781]; IMP3 (HPRD) [PMID 12655004]; IPO4 (HPRD) [PMID 12655004]; MGAT2 (BioGRID) [PMID 33961781]; MUL1 (BioGRID) [PMID 33961781]; NAT14 (BioGRID) [PMID 33961781]; NR2E3 (HPRD) [PMID 12655004]; OCIAD1 (BioGRID) [PMID 33961781]; ORMDL2 (BioGRID) [PMID 33961781]; PARL (BioGRID) [PMID 33961781]; RSPRY1 (BioGRID) [PMID 33961781]; SLC25A16 (BioGRID) [PMID 33961781]; SLC25A20 (BioGRID) [PMID 33961781]; SLC25A46 (BioGRID) [PMID 33961781]; TRIM67 (BioGRID) [PMID 36215168]; TUBB8 (BioGRID) [PMID 33961781]; UBR1 (BioGRID) [PMID 33961781].